Organism: Arabidopsis thaliana
Source: Gene Ontology annotations
Aspect: molecular function
Evidence codes: IDA direct assay; IEA electronic annotation; ISS sequence or structural similarity

Genes annotated directly (3):
- TI2 (trypsin inhibitor protein 2): enables, ISS PMID:12694291
- AT3G61980 (serine protease inhibitor, Kazal-type family protein): enables, IDA PMID:26853817
- TI1 (trypsin inhibitor protein 1): enables, ISS PMID:12694291

Genes annotated directly: enables, IEA (20):
AT1G51330, AT1G62160, AT1G62170, AT1G63280, AT1G64010, AT1G72060, AT2G26390, AT2G35580, AT2G38870, AT2G38900, AT3G45220, AT3G46860, AT3G50020, AT5G43570, AT5G45277, CCP3, SERPIN1, SRP2, SRP3, UPI

GO term: serine-type endopeptidase inhibitor activity
Binds to and stops, prevents or reduces the activity of a serine-type endopeptidase.
Identifier: GO:0004867
Parent terms: is a endopeptidase inhibitor activity
